Organism: Danio rerio
Source: ZFIN single-gene phenotypes, by affected structure or process
Aspect: biological process

Genes whose perturbation gives this phenotype (13):
- disc1 (DISC1 scaffold protein): (decreased process quality) WT + MO3-disc1 ZDB-PUB-110921-39
- edn1 (endothelin 1): (disrupted) edn1<tf216b/tf216b> ZDB-PUB-981208-27
- foxd3 (forkhead box D3): (decreased process quality) foxd3<zdf10/zdf10> ZDB-PUB-110921-39
- furina (furin, paired basic amino acid cleaving enzyme a): (disrupted) furina<td204e/td204e> ZDB-PUB-981208-27
- gdf6a (growth differentiation factor 6a): (disrupted) gdf6a<s327/s327> ZDB-PUB-100309-17
- lef1 (lymphoid enhancer binding factor 1): (disrupted) WT + MO1-lef1 ZDB-PUB-051019-12; (disrupted) WT + MO2-lef1 ZDB-PUB-051019-12
- nrarpa (NOTCH regulated ankyrin repeat protein a): (disrupted) WT + MO1-nrarpa ZDB-PUB-051019-12
- plcb3 (phospholipase C, beta 3 (phosphatidylinositol-specific)): (disrupted) plcb3<tg203e/tg203e> ZDB-PUB-981208-27
- pmm2 (phosphomannomutase 2): (disrupted) WT + MO2-pmm2 ZDB-PUB-120909-7
- prdm1a (PR domain containing 1a, with ZNF domain): (decreased process quality) prdm1a<nl3/nl3> ZDB-PUB-110921-39
- sox32 (SRY-box transcription factor 32): (disrupted) sox32<ta56/ta56> ZDB-PUB-001017-2
- tbx1 (T-box transcription factor 1): (disrupted) tbx1<tm208/tm208> ZDB-PUB-001017-2; (disrupted) tbx1<tu285/tu285> ZDB-PUB-001017-2
- wnt5b (wingless-type MMTV integration site family, member 5b): (disrupted) wnt5b<ti265/ti265> ZDB-PUB-970210-12; (disrupted) wnt5b<te1c/te1c> ZDB-PUB-970210-12; (disrupted) wnt5b<tc271b/tc271b> ZDB-PUB-970210-12; 2 more

Further genes annotated to more specific terms (5):
- ext2 (exostosin glycosyltransferase 2)
- gnptab (N-acetylglucosamine-1-phosphate transferase subunits alpha and beta)
- psmb1 (proteasome 20S subunit beta 1)
- slc35b2 (solute carrier family 35 member B2)
- uxs1 (UDP-glucuronate decarboxylase 1)

Phenotype: cartilage morphogenesis
The process in which the anatomical structures of cartilage are generated and organized.
Identifier: GO:0060536
Parent terms: is a animal organ morphogenesis; is a tissue morphogenesis; part of cartilage development
Child terms with annotated genes: growth plate cartilage morphogenesis (5)
